Organism: Homo sapiens
Source: Harmonizome dataset DISEASES Text-mining Gene-Disease Association Evidence Scores
Set type: disease
Association: gene-disease associations from automated text-mining of biomedical literature
Measurement: association by text-mining

Genes (12):
- SLAMF6 (SLAM family member 6)
- NECTIN2 (nectin cell adhesion molecule 2)
- CD226 (CD226 molecule)
- MLANA (melan-A)
- CD276 (CD276 molecule)
- NKX2-1 (NK2 homeobox 1)
- KRT20 (keratin 20)
- KRT7 (keratin 7)
- GAST (gastrin)
- PRL (prolactin)
- TG (thyroglobulin)
- CALCA (calcitonin related polypeptide alpha)

Gene list: ovarian cystic teratoma
